Relations of Homo sapiens ATP6V1B1 in MSigDB transcription factor motif sets, through Pathway Commons

ATP6V1B1 has its expression controlled by ESR1; ESRRA; SF1.